Organism: Mus musculus
Source: Alliance of Genome Resources disease annotations
Evidence codes: IEA electronic annotation

Associated genes (1):
- Set (SET nuclear proto-oncogene): implicated via orthology, IEA based on SET (Hsa)

Disease: autosomal dominant intellectual developmental disorder 58
An autosomal dominant intellectual developmental disorder that has material basis in heterozygous mutation in the SET gene on chromosome 9q34.
Identifier: DOID:0061032
Synonyms: Autosomal Dominant Mental Retardation 58; INTELLECTUAL DISABILITY, AUTOSOMAL DOMINANT 58; MRD58
Parent terms: is a autosomal dominant intellectual developmental disorder
